Organism: Homo sapiens
Source: ChEA3 tissue library, breast
Content: genes co-expressed with the factor in samples of this tissue

Co-expressed genes (300):
SLC4A2 ZNF282 ZNF783 DPH7 DCAF15 TAF6 ZNF777 CRTC1 ATXN2L PRR14 VPS9D1 CLCN2 RP4-614C10.3 TBC1D10B ZNF784 SGF29 EHMT2 ZNF653 LRSAM1 DENND4B BCAR1 RNF31 ZNF316 TMUB1 CACNB3
CHERP AFG3L1P NUBP2 FO538757.1 ZNF786 ILKAP FASTK REPIN1 NDUFV1 DNM2 AP000347.4 ZNF775 LRRC27 ABHD12 LRCH4 C19orf81 ADCK2 XAB2 NDOR1 BRF1 SDR39U1 RP11-323I15.3 IKZF4 TOMM20P4 SNAPC4
WASH6P DHPS XRCC3 RPS7P5 BICRA CDH24 HACL2 FIZ1 KLC4 FKBP4P1 ZFYVE19 EEFSEC KLHL17 PTOV1 OR8B3 CUX1 TAF6L LYZL4 ANKMY1 GDPD3 TRIM51HP CUL4AP1 ZNF862 ZNF213 TAF1C
NEURL4 IAPP SMPD4 TCEA2 USP17L19 FCSK SLC10A3 WDR6 CLN6 ALDH16A1 RP11-411B10.4 PYROXD2 MTCYBP27 ZBTB48 CUL9 AC073464.4 NELFB NPEPL1 RP11-548K12.9 RAVER1 RBPJP2 SYMPK OR2W6P WASH3P BAG6
PRKCSH B3GAT3 SPHAR CTU2 RPAP1 IQSEC3P1 KMT2B RP11-235E17.5 ZNF865 RABEP2 RBPJP7 RP11-498D10.8 RP11-208C17.4 MPST TEP1 HSF1 ELK1P1 CH17-13I23.1 RP11-270B14.1 KPTN CLBA1 RP11-168P6.2 CTBP2P5 INTS15 RPL19P1
PCNPP2 PRKRIP1 RP11-140I16.2 CTD-2151A2.2 PCNX3 CIZ1 TRMT2A CASP1P1 RP11-366M4.12 HNRNPKP3 TSEN15P1 SAMD10 GRM8 TMEM86B RP11-552J9.6 RP13-177J6.1 RP13-177J6.2 OR4U1P ANAPC2 AIFM1P1 RP4-533D7.3 HSPA8P16 UBE2DNL GSK3A SLX1A
RPL7P14 SPATC1L ZBTB12 AC004911.2 OR5B1P VN1R6P GAPDHP57 CNNM3 RP11-172C16.5 RP11-34H11.6 SNRPCP6 LRP4 RP11-700E23.3 FAM43B AC007064.25 CHMP1A RP11-235D19.2 TSC2 THOC6 CTD-2089O24.2 TMCO6 RP11-263I1.1 BRDTP1 TRPT1 EVPLL
GMEB2 CNN2P8 GNB2 TSPAN16 H3P44 POLD1 SSX8P AC074367.1 MEP1B STATH UCKL1 MTND4P19 RP11-170L3.6 DMAP1 ZFPL1 CORO2B RP11-158O16.1 ZNF467 ABCB8 ZNF444 AGAP3 DRP2 PAK4 RCE1 RP11-81A1.3
CLRN1 SLC12A9 MICALL2 PAXX SPATA31A5 KLHDC4 ZNF408 AP5Z1 DRC4 OR8B10P PACRG GET4 CC2D1A MGRN1 FKBP8 RP11-544A12.5 CROCCP5 RP11-359H3.4 HGS RPS27P1 INTS11 UBE3D CNN2P6 RCC1L LIME1
MTND6P7 HDHD3 CROCCP3 RP13-672B3.2 SHKBP1 WDR62 TOP3B RP11-134G8.2 PTPN23 DHX34 GIGYF1 SAXO5 CTC-559E9.12 ATF6B STX4 TSC22D4 RP11-434D2.11 ZNF205 TBC1D3P4 CDCA4P3 GALNS PELI3 EDC3 STRN4 PACS1
KLC2 IGHV3OR16-15 RWDD2A RPS17P14 IRF3 GPATCH3 PIGFP3 HOOK2 IRF2BP1 TECR AC084121.17 MTCYBP15 GRK7 IZUMO3 TYK2 RUSF1 CCHCR1 FAM193B CUL7 AKT2 RP11-375A20.1 OR7E145P ITGAD PRSS53 FAAP100
RNF121 ECSIT SH2B2 TRAF2 MAZ TRAPPC14 RING1 SAMD1 OGFR RP11-562A8.1 SH3GL1P3 INPPL1 MAP3K11 EXD3 ACTR1B MYO1A SEMA4C OFD1P6Y PIK3R2 SEC14L4 RP11-397G5.2 ZNF789 TJAP1 TNPO2 YBX1P8

Transcription factor: ZNF212 (zinc finger protein 212)
